Organism: Mus musculus
Source: miEAA, miRBase Seed family mature

microRNAs (2):
mmu-miR-6346, mmu-miR-6350

microRNA set: AGCAGGU
